Organism: Homo sapiens
Source: miEAA, miRPathDB GO Biological process mature

microRNAs (3):
hsa-miR-6083, hsa-miR-744-5p, hsa-miR-221-3p

microRNA set: convergent extension
